Organism: Homo sapiens
Source: CellMarker 2.0
Tissue: Blood
Condition: Melanoma

Marker genes (1):
- PROM1 (prominin 1): reported as CD133; experiment (PMID 22865455)

Cell type: Cancer stem cell, Blood, Melanoma
Papers: CD133+ melanoma subpopulations contribute to perivascular niche morphogenesis and tumorigenicity through vasculogenic mimicry. Cancer research 2012 (PMID 22865455)
